Organism: Rattus norvegicus
Source: Alliance of Genome Resources disease annotations
Evidence codes: IAGP association of genotype and phenotype; IDA direct assay; IEA electronic annotation; IEP expression pattern; IMP mutant phenotype

Associated genes (167):
- Adcyap1: implicated via orthology, IEA based on ADCYAP1 (Hsa)
- Adh1c: implicated via orthology, IEA based on ADH1B (Hsa), ADH1C (Hsa)
- Adh4: implicated via orthology, IEA based on ADH4 (Hsa)
- Adra2a: implicated via orthology, IEA based on ADRA2A (Hsa) | marker, IEP PMID:26121187
- Ago1: implicated via orthology, IEA based on AGO1 (Hsa)
- Ago2: implicated via orthology, IEA based on AGO2 (Hsa)
- Ahr: marker via orthology, IEA based on AHR (Hsa)
- Akr1c1: implicated via orthology, IEA based on AKR1C3 (Hsa)
- Akr1c12l1: implicated via orthology, IEA based on AKR1C3 (Hsa)
- Akr1c13: implicated via orthology, IEA based on AKR1C3 (Hsa)
- Akr1c14 (aldo-keto reductase family 1, member C14): implicated via orthology, IEA based on AKR1C3 (Hsa)
- Akr1c19: implicated via orthology, IEA based on AKR1C3 (Hsa)
- Akr1c3 (aldo-keto reductase family 1, member C3): implicated via orthology, IEA based on AKR1C3 (Hsa)
- Akr1c3l1: implicated via orthology, IEA based on AKR1C3 (Hsa)
- Akt1: implicated, IDA PMID:25400560; IDA PMID:25813713; IDA PMID:26168897
- Aldh2: implicated via orthology, IEA based on ALDH2 (Hsa)
- Alk: implicated via orthology, IEA based on ALK (Hsa)
- Angpt1: implicated via orthology, IEA based on ANGPT1 (Hsa)
- Ankk1: implicated via orthology, IEA based on ANKK1 (Hsa)
- App: marker, IEP PMID:24595328
- Ar: implicated via orthology, IEA based on AR (Hsa)
- Arrb2: marker, IEP PMID:34919270
- Avp: marker via orthology, IEA based on AVP (Hsa) | marker, IEP PMID:9622448
- Avpr1b: marker, IEP PMID:21309953
- Bdnf: marker, IEP PMID:32579730 | implicated via orthology, IEA based on BDNF (Hsa) | implicated, IDA PMID:34453945
- Bmal1: implicated via orthology, IEA based on BMAL1 (Hsa)
- Bmal2: implicated via orthology, IEA based on BMAL2 (Hsa)
- Bptf: implicated via orthology, IEA based on BPTF (Hsa)
- Cacna1c: marker, IEP PMID:25556199; IEP PMID:27905406
- Calm1: implicated, IDA PMID:11072096
- Calm2: implicated, IDA PMID:11072096
- Calm3: implicated, IDA PMID:11072096
- Camk4: implicated via orthology, IEA based on CAMK4 (Hsa)
- Cartpt: implicated via orthology, IEA based on CARTPT (Hsa)
- Cck: implicated via orthology, IEA based on CCK (Hsa)
- Ccser1: implicated via orthology, IEA based on CCSER1 (Hsa)
- Cdk20 (cyclin-dependent kinase 20): implicated via orthology, IEA based on CDK20 (Hsa)
- Ces1a: marker via orthology, IEA based on CES1 (Hsa)
- Ces1c: marker via orthology, IEA based on CES1 (Hsa)
- Ces1d: marker via orthology, IEA based on CES1 (Hsa)
- Ces1f: marker via orthology, IEA based on CES1 (Hsa)
- Cesl1: marker via orthology, IEA based on CES1 (Hsa)
- Chrna3: implicated via orthology, IEA based on CHRNA3 (Hsa)
- Chrnb3: implicated via orthology, IEA based on CHRNB3 (Hsa)
- Cnr1: marker, IEP PMID:34965406
- Comt: implicated via orthology, IEA based on COMT (Hsa)
- Cpe: implicated via orthology, IEA based on CPE (Hsa)
- Creb1: marker, IEP PMID:34453945; IEP PMID:37031608; IEP PMID:19324071 | implicated via orthology, IEA based on CREB1 (Hsa) | implicated, IDA PMID:32579730
- Crh: implicated, IMP PMID:22153590
- Cyp2c24: marker via orthology, IEA based on CYP2C9 (Hsa)
- Cyp2c55 (cytochrome P450, family 2, subfamily c, polypeptide 55): marker via orthology, IEA based on CYP2C9 (Hsa)
- Cyp2c66: marker via orthology, IEA based on CYP2C9 (Hsa)
- Cyp2d2 (cytochrome P450, family 2, subfamily d, polypeptide 2): marker via orthology, IEA based on CYP2D6 (Hsa)
- Cyp2d3: marker via orthology, IEA based on CYP2D6 (Hsa)
- Cyp2d4: marker via orthology, IEA based on CYP2D6 (Hsa)
- Cyp2d5: marker via orthology, IEA based on CYP2D6 (Hsa)
- Cyp2e1: implicated, IDA PMID:9927612
- Cyp3a2: implicated, IDA PMID:9927612
- Cyp3a23-3a1 (cytochrome P450, family 3, subfamily a, polypeptide 23-polypeptide 1): implicated, IDA PMID:9927612
- Dagla: marker, IEP PMID:34965406
- Dbi: implicated via orthology, IEA based on DBI (Hsa)
- Dbi-ps3: implicated via orthology, IEA based on DBI (Hsa)
- Dgcr8: implicated via orthology, IEA based on DGCR8 (Hsa)
- Drd1: implicated, IMP PMID:17360123
- Drd2: marker, IEP PMID:29205397 | implicated via orthology, IEA based on DRD2 (Hsa)
- Drd4: implicated via orthology, IEA based on DRD4 (Hsa)
- Fkbp5: marker, IEP PMID:27709495 | implicated via orthology, IEA based on FKBP5 (Hsa)
- Fmn1: implicated via orthology, IEA based on FMN1 (Hsa)
- Fos: marker, IEP PMID:14574439; IEP PMID:17360123; IEP PMID:17723286 | implicated, IDA PMID:29926762
- Fosb: marker, IEP PMID:20626732; IEP PMID:19324071; IEP PMID:33662520
- Fyn: implicated via orthology, IEA based on FYN (Hsa)
- Gabbr1: implicated via orthology, IEA based on GABBR1 (Hsa) | implicated, IMP PMID:36095322
- Gabra2: implicated via orthology, IEA based on GABRA2 (Hsa)
- Gabrb3: implicated via orthology, IEA based on GABRB3 (Hsa)
- Gabrd: marker, IEP PMID:34965406
- Gabrg2: implicated via orthology, IEA based on GABRG2 (Hsa)
- Gad1 (glutamate decarboxylase 1): implicated via orthology, IEA based on GAD1 (Hsa)
- Gad2: implicated via orthology, IEA based on GAD2 (Hsa)
- Gdnf: marker via orthology, IEA based on GDNF (Hsa) | implicated, IMP PMID:15659598; IDA PMID:19232578; IMP PMID:24801661
- Gemin4: implicated via orthology, IEA based on GEMIN4 (Hsa)
- Ggt1: marker, IEP PMID:6113606
- Gphn: marker, IEP PMID:34965406
- Gpsm1: implicated, IMP PMID:18719114
- Grin2a: implicated via orthology, IEA based on GRIN2A (Hsa)
- Grm5: implicated, IMP PMID:22296815
- Grm8: implicated via orthology, IEA based on GRM8 (Hsa)
- Gstt1 (glutathione S-transferase theta 1): implicated via orthology, IEA based on GSTT1 (Hsa)
- Hmgb1: marker via orthology, IEA based on HMGB1 (Hsa)
- Hmgb1-ps33: marker via orthology, IEA based on HMGB1 (Hsa)
- Hmgb1-ps34: marker via orthology, IEA based on HMGB1 (Hsa)
- Hmgb1-ps8: marker via orthology, IEA based on HMGB1 (Hsa)
- Hmgb1l2: marker via orthology, IEA based on HMGB1 (Hsa)
- Hmgb1l5: marker via orthology, IEA based on HMGB1 (Hsa)
- Htr1a: implicated via orthology, IEA based on HTR1A (Hsa)
- Htr1b: implicated via orthology, IEA based on HTR1B (Hsa)
- Htr2a: implicated via orthology, IEA based on HTR2A (Hsa) | implicated, IMP PMID:8822536 | marker, IEP PMID:15080502
- Htr3a: implicated via orthology, IEA based on HTR3A (Hsa) | marker, IEP PMID:25722691 | marker via orthology, IEA based on HTR3A (Hsa)
- Igf1r: implicated via orthology, IEA based on InR (Dme)
- Il1rn: marker via orthology, IEA based on IL1RN (Hsa)
- Insr: implicated via orthology, IEA based on InR (Dme)
- Insrr: implicated via orthology, IEA based on InR (Dme)
- Kcnb2: implicated via orthology, IEA based on KCNB2 (Hsa)
- Lep (leptin): marker via orthology, IEA based on LEP (Hsa) | implicated, IDA PMID:29912265; IDA PMID:30650427 | marker, IEP PMID:29912265 | implicated via orthology, IEA based on LEP (Hsa)
- Mapk1: implicated, IDA PMID:34453945
- Mapk3: implicated, IDA PMID:34453945
- Mapt: marker, IEP PMID:24595328
- Mc4r: implicated, IMP PMID:24635847
- Mgll: marker, IEP PMID:34965406
- Ncam1: implicated via orthology, IEA based on NCAM1 (Hsa)
- Ngf: marker via orthology, IEA based on NGF (Hsa) | marker, IEP PMID:8733743
- Ngfr: marker, IEP PMID:7609866
- Nkain2: implicated via orthology, IEA based on NKAIN2 (Hsa)
- Npy (neuropeptide Y): implicated via orthology, IEA based on NPY (Hsa)
- Npy2r: implicated via orthology, IEA based on NPY2R (Hsa)
- Nr3c1: implicated, IMP PMID:25886852 | implicated via orthology, IEA based on NR3C1 (Hsa)
- Nr3c2 (nuclear receptor subfamily 3, group C, member 2): marker, IEP PMID:28461696
- Nrm: implicated via orthology, IEA based on NRM (Hsa)
- Nrxn3: implicated via orthology, IEA based on NRXN3 (Hsa)
- Ntrk2 (neurotrophic receptor tyrosine kinase 2): implicated via orthology, IEA based on NTRK2 (Hsa)
- Ntsr1: implicated via orthology, IEA based on NTSR1 (Hsa)
- Nucb2: marker, IEP PMID:37031608
- Oprd1: implicated via orthology, IEA based on OPRD1 (Hsa)
- Oprk1: marker, IEP PMID:21507157 | implicated via orthology, IEA based on OPRK1 (Hsa)
- Oprl1: implicated, IMP PMID:24169802; IAGP PMID:27562376; IAGP (Oprl1<m1Hubr>) PMID:27562376
- Oprm1: implicated via orthology, IEA based on OPRM1 (Hsa)
- Oxtr (oxytocin receptor): implicated via orthology, IEA based on OXTR (Hsa) | implicated, IMP PMID:25449413
- Pde4b: implicated via orthology, IEA based on PDE4B (Hsa)
- Pdyn: marker, IEP PMID:21507157 | implicated via orthology, IEA based on PDYN (Hsa)
- Per2: marker via orthology, IEA based on PER2 (Hsa)
- Pknox2: implicated via orthology, IEA based on PKNOX2 (Hsa)
- Pnoc: implicated, IMP PMID:16788074; IMP PMID:21223310; IMP PMID:22153590 | marker, IEP PMID:21507157
- Pomc: implicated, IDA PMID:24635847 | marker, IEP PMID:7662043; IEP PMID:11981131 | implicated via orthology, IEA based on POMC (Hsa)
- Prl: marker via orthology, IEA based on PRL (Hsa)
- Prl2a1: marker via orthology, IEA based on PRL (Hsa)
- Prl2b1: marker via orthology, IEA based on PRL (Hsa)
- Prl2c1: marker via orthology, IEA based on PRL (Hsa)
- Prl3b1: marker via orthology, IEA based on PRL (Hsa)
- Prl3d4: marker via orthology, IEA based on PRL (Hsa)
- Prl7a1l-ps1 (prolactin family 7, subfamily a, member 1 like, pseudogene): marker via orthology, IEA based on PRL (Hsa)
- Prl7a3: marker via orthology, IEA based on PRL (Hsa)
- Prl7a4: marker via orthology, IEA based on PRL (Hsa)
- Prl7c1: marker via orthology, IEA based on PRL (Hsa)
- Prl8a5: marker via orthology, IEA based on PRL (Hsa)
- Prl8a7: marker via orthology, IEA based on PRL (Hsa)
- Rela: implicated, IDA PMID:25400560
- Rgs4: implicated via orthology, IEA based on RGS4 (Hsa)
- Rgs6: implicated via orthology, IEA based on RGS6 (Hsa)
- Rps6kb1: implicated via orthology, IEA based on S6k (Dme)
- Rps6kb2: implicated via orthology, IEA based on S6k (Dme)
- Sigmar1: marker, IEP PMID:29205397 | implicated via orthology, IEA based on SIGMAR1 (Hsa)
- Slc1a2: marker, IEP PMID:23518814; IEP PMID:23893122; IEP PMID:24535561; 5 more | implicated, IDA PMID:27060486; IDA PMID:25400560; IDA PMID:25813713; 3 more
- Slc29a1 (solute carrier family 29 member 1): implicated via orthology, IEA based on Slc29a1 (Mmu) | marker, IEP PMID:23893122
- Slc2a1: implicated, IDA PMID:21422004
- Slc6a1: implicated via orthology, IEA based on SLC6A1 (Hsa)
- Slc6a2: implicated via orthology, IEA based on SLC6A2 (Hsa)
- Slc6a4: implicated via orthology, IEA based on SLC6A4 (Hsa)
- Slc7a11: implicated, IDA PMID:27993695 | marker, IEP PMID:24535561; IEP PMID:27199635; IEP PMID:29753887; 1 more
- Srd5a1: implicated via orthology, IEA based on SRD5A1 (Hsa)
- Tacr3: implicated via orthology, IEA based on TACR3 (Hsa)
- Tas2r118: implicated via orthology, IEA based on TAS2R16 (Hsa)
- Tbx19: implicated via orthology, IEA based on TBX19 (Hsa)
- Tlr2: marker via orthology, IEA based on TLR2 (Hsa)
- Tlr3: marker via orthology, IEA based on TLR3 (Hsa)
- Tlr4: marker via orthology, IEA based on TLR4 (Hsa)
- Tph2: implicated via orthology, IEA based on TPH2 (Hsa)
- Ttc12: implicated via orthology, IEA based on TTC12 (Hsa)
- Vwf: marker via orthology, IEA based on VWF (Hsa)

Disease: alcohol dependence
A substance dependence that is characterized by tolerance, withdrawal symptoms, increasing use, persistent desire to decrease consumption, time spent obtaining or recovering from alcohol caused by a physical and psychological dependence on alcohol.
Identifier: DOID:0050741
Synonyms: alcohol addiction; alcoholism
Parent terms: is a Alcohol-Related Disorders; is a substance dependence
